# MEF2A (myocyte enhancer factor 2A)

Organism: Homo sapiens
Source: ChEA3 tissue library, fibroblast
Content: genes co-expressed with the factor in samples of this tissue

Co-expressed genes (300):
RPS6KA3 SERINC1 CTB-1048E9.7 IDS RPS3AP40 SECISBP2L ZBTB4 RNF11 RAB23 WASL MAK SCARB2 FCRL1 IL40 RP11-713H12.1 BTBD1 SHOC2 CYBRD1 EFR3A ATP9A PAM BMPR2 MXRA7 SPIRE1 DIP2A
AIM2 AFF4 ATRN GOLGA6L22 RALGAPB SPOCK1 ADGRG4 PICALM ITGAV AC009961.2 GOLGA8N HIVEP2 GNPTG AKAP11 DDR2 USHBP1 MACROH2A1 PTPRM BLTP1 SNX9 FLCN CDH13 HIPK3 RC3H2 NBR1
EXOC5 PIK3R1 MCCC2 PSD3 RPS6KA2 ANOS2P ARHGAP21 FAM168B AC007969.5 CEP250 FAM8A1 PAFAH1B1 AC016691.2 AUTS2 UBL3 SYNE1 SEL1L PRR13P5 SBF2 ZNF862 RBL2 SLC39A6 ZMYND11 SUN2 NCKAP1
XPR1 WDR17 SOS1 ESYT2 SETD7 FNIP2 GASK1B SPTBN1 TPT1P6 PTPN21 RUSC2 TRIT1 RAB6A NPIPA2 UBE2H RTN3P1 TMOD2 INSYN1 ATP11B KIDINS220 DENND5B JAK1 RPL23AP21 SLC25A4 CRY2
TRAK1 PCDHGA12 GALNT10 TIMP2 BRAF AKT3 FEM1B ABR MEF2D ARCN1 GNS FAM3C SMARCA2 ARHGAP35 NBL1 ANTXR1 ARSB SCRN1 NR2C2 SPAG9 SIRPA RORA MXI1 APLP2 THRA
FN1 MIA3 CPE RP11-555K12.1 TBC1D9 ANK2 ARHGEF12 MYO1B PJA2 KDM1B ZMAT3 DIRAS1 TMEM131 RRM2B SLC4A5 GLI3 CCSER2 CD109 ANO6 GFPT1 GREM2 CCDC80 RANBP9 TTC3 VPS26B
PSAP MFN2 SPESP1 MYOF RHOQ GSK3B HECTD1 WWTR1 UTRN VCAN AC010886.2 LNPEP LOX KRTAP5-2 SESTD1 C8orf74 FAT1 ARHGAP5 REV3L TBCEL BMERB1 RP11-7G12.1 RABEP1 YTHDF3 MEF2C
TEX13C FAM168A SYT11 PEAK1 KDM5C ANTXR2 VPS41 MARF1 GBF1 BACE1 NR1D1 BCL2L1 PCDHGA4 SH3GLB1 GUCY1A2 SLC23A2 RNF111 RNF103 GREM1 APC NR1D2 NR3C1 PPP2CB GOLM2 TMEM47
LAMA4 HSPB7 GYG2 ARHGAP20 CSGALNACT2 FAT4 OCRL MEGF9 ZBTB47 HAND2 MYCBP2 GNB1 SHISAL2A ZNF664 MYO5A SEPTIN5 PCNX1 TSPYL4 CCNY AP1G1 KLF12 CALCOCO1 CLIC4 NFIX LPCAT2
MTPN FBXW11 RECK RCAN2 USP12 DUSP8 PPP2R5B ZNF583 FBN1 MED13 ZER1 WDFY3 NCAM2 SERTAD2 DOK5 NCOA1 RBFOX2 CLIP4 XG SVIL PRKAR1A PDCD6IP CDC50A PCDHGA11 TNS1
PRUNE2 ATG2B ARMCX3 MFAP5 SYNJ1 DICER1 NCOA3 WNK1 STXBP5 EBF3 CAMSAP2 SBF1 ZSWIM8 APBB1 RASSF8 LATS1 WASHC5 CYTH3 SPTAN1 ASXL2 LNX1 CCDC50 NIPAL2 STRN DAB2
ALDH1L2 DIP2C MED13L VPS13C ADD3 PRSS12 KIFAP3 SLFN5 CREBRF EVC FCHSD2 MAPRE3 CCDC93 KIF1B MAP4K4 SAMTOR DOCK3 LTBP2 FAM13B ITPR1 MMP2 PAPOLA TXLNB TRIM44 BCL6
